Disease: atrophy of testis
Species: Xenopus tropicalis
Database: Alliance of Genome Resources disease annotations
Identifier: DOID:11994
Parent terms: is a testicular disease
Evidence codes: IEA electronic annotation

Associated genes (1):
- brca2 (BRCA2, DNA repair associated): implicated via orthology, IEA based on Brca2 (Rno)
